# DNA-binding transcription factor activity (part 1 of 3)

Organism: Arabidopsis thaliana
Source: Gene Ontology annotations
Aspect: molecular function
Evidence codes: EXP inferred from experiment; IBA biological aspect of ancestor; IDA direct assay; IEA electronic annotation; IMP mutant phenotype; IPI physical interaction; ISS sequence or structural similarity; NAS non-traceable author statement; TAS traceable author statement

A transcription regulator activity that modulates transcription of gene sets via selective and non-covalent binding to a specific double-stranded genomic DNA sequence (sometimes referred to as a motif) within a cis-regulatory region. Regulatory regions include promoters (proximal and distal) and enhancers. Genes are transcriptional units, and include bacterial operons.

Genes annotated directly (1523):
- GBF6: enables, IDA PMID:15047879; IDA PMID:18088315; IEA; IBA; 3 more
- AT5G05090: enables, IEA; IBA; ISS PMID:11118137
- AT1G49560: enables, IEA; IBA; ISS PMID:11118137
- GATA3: enables, ISS PMID:11118137
- HB5: enables, TAS PMID:12678559; IEA; ISS PMID:11118137; ISS PMID:7948864
- DOF2.4: enables, IEA; IBA; ISS PMID:11118137; ISS PMID:12475498
- bZIP52 (basic leucine-zipper 52): enables, IEA; ISS PMID:11118137; ISS PMID:11906833
- AGL54: enables, ISS PMID:12837945
- MYB117: enables, ISS PMID:11118137
- HDG7: enables, ISS PMID:11118137
- bZIP23: enables, IEA; ISS PMID:11118137; ISS PMID:11906833
- DEL2: enables, ISS PMID:11118137
- LRL3: enables, IEA; ISS PMID:11118137; ISS PMID:12679534
- AT5G04840: enables, IEA; ISS PMID:11118137
- MYB6: enables, ISS PMID:11118137
- CRF3: enables, IEA; IBA; ISS PMID:11118137
- WRKY72: enables, IEA; IBA; ISS PMID:10785665; ISS PMID:11118137
- AT4G38900: enables, IEA; IBA; ISS PMID:11118137; ISS PMID:11906833
- LRL1: enables, IEA; ISS PMID:11118137; ISS PMID:12679534
- AT3G52440: enables, IEA; IBA; ISS PMID:11118137; ISS PMID:12475498
- AT5G27880: enables, IEA; ISS PMID:11118137
- GATA27: enables, ISS PMID:11118137
- AT4G17810: enables, ISS PMID:11118137
- bZIP48: enables, IEA; ISS PMID:11118137; ISS PMID:11906833
- NF-YA1: enables, IEA; ISS PMID:11118137
- ANL2: enables, ISS PMID:11118137
- AT1G76110: enables, ISS PMID:11118137
- TT16 (K-box region and MADS-box transcription factor family protein): enables, IMP PMID:12368498; IEA; ISS PMID:11118137; ISS PMID:12368498; 1 more
- RSL1: enables, IEA; ISS PMID:11118137; ISS PMID:12679534
- OBF5: enables, IEA; IBA; ISS PMID:11118137; ISS PMID:11906833; 1 more
- MYB76 (myb domain protein 76): enables, ISS PMID:11118137
- NAC096: enables, IDA PMID:24285786; IBA; ISS PMID:11118137
- SMB: enables, IBA; ISS PMID:11118137
- AIL7: enables, TAS PMID:10948255; IEA; IBA; ISS PMID:11118137
- AT2G28510 (Dof-type zinc finger DNA-binding family protein): enables, IEA; IBA; ISS PMID:11118137; ISS PMID:12475498
- AT4G30180: enables, ISS PMID:11118137; ISS PMID:12679534
- RVE1: enables, IMP PMID:19805390; ISS PMID:11118137
- AT3G11580: enables, IPI with CYP78A5 PMID:25783029; IEA; IBA; ISS PMID:11118137
- ABF3: enables, TAS PMID:10760247; TAS PMID:11019812; IEA; ISS PMID:10636868; 2 more
- SCRM2: enables, IBA; ISS PMID:11118137; ISS PMID:12679534
- SPL9: enables, ISS PMID:11118137
- WRKY18: enables, IDA PMID:12068113; IMP PMID:17096590; IEA; IBA; 2 more
- UNE4 (Basic-leucine zipper (bZIP) transcription factor family protein): enables, IEA; IBA; ISS PMID:11118137
- ARF18: enables, ISS PMID:11118137
- HSFB4: enables, IEA; IBA; ISS PMID:11118137
- HB-7: enables, IEA; ISS PMID:11118137; ISS PMID:7948864
- NAC095: enables, IBA; ISS PMID:11118137
- WOX8: enables, IEA; ISS PMID:11118137
- BLH7: enables, IBA; ISS PMID:11118137
- RAV2 (uncharacterized protein): enables, IEA; IBA; ISS PMID:11118137
- tny: enables, IEA; ISS PMID:11118137
- MYB105: enables, ISS PMID:11118137
- WIP3: enables, IEA; ISS PMID:11118137
- AT1G68200: enables, ISS PMID:11118137
- TCP11: enables, IDA PMID:19286557; IEA; IBA; ISS PMID:11118137
- RHA1: enables, IEA; IBA; ISS PMID:11118137
- HB52: enables, IEA; ISS PMID:11118137
- SUVR5: enables, ISS PMID:11118137
- URO: enables, IBA; ISS PMID:11118137
- bZIP68: enables, IEA; ISS PMID:11118137; ISS PMID:11906833
- MYB59: enables, IPI with NRT1.5 PMID:30760559; IEA; ISS PMID:11118137
- IAA18: enables, ISS PMID:11118137
- AT2G42300: enables, IBA; ISS PMID:11118137; ISS PMID:12679534
- SCL5: enables, IBA; ISS PMID:11118137
- AT3G56520 (NAC (No Apical Meristem) domain transcriptional regulator superfamily protein): enables, IBA; ISS PMID:11118137
- LHY: enables, IDA PMID:19286557; ISS PMID:11118137; ISS PMID:9657154
- MYB4R1: enables, ISS PMID:11118137
- HEC3: enables, IEA; ISS PMID:11118137; ISS PMID:12679534
- AGL75: enables, ISS PMID:12837945
- MAF4: enables, IEA; ISS PMID:11118137; ISS PMID:12724541; ISS PMID:12837945
- AT3G57600 (Integrase-type DNA-binding superfamily protein): enables, IEA; IBA; ISS PMID:11118137
- MYC2: enables, IEA; IBA; ISS PMID:11118137; ISS PMID:12679534
- AT2G03500: enables, IEA; IBA; ISS PMID:11118137
- AGL56: enables, ISS PMID:12837945
- IAA5: enables, ISS PMID:11118137
- AT4G37850: enables, ISS PMID:11118137; ISS PMID:12679534
- ERF10: enables, TAS PMID:11487705; TAS PMID:9687012; IEA; IBA; 1 more
- AT2G21230: enables, IEA; IBA; ISS PMID:11118137; ISS PMID:11906833
- bZIP: enables, IEA; ISS PMID:11118137; ISS PMID:11906833
- AT4G28140: enables, IEA; ISS PMID:11118137
- GBF3: enables, IEA; ISS PMID:11118137; ISS PMID:11906833
- NAC017: enables, IBA; ISS PMID:11118137
- AT4G05170: enables, IEA; ISS PMID:12679534
- AT1G75710: enables, ISS PMID:11118137
- AT5G10970: enables, ISS PMID:11118137
- MYB120: enables, IDA PMID:24278028; IBA; ISS PMID:11118137
- AT2G24340: enables, IBA; ISS PMID:11118137; ISS PMID:11906833
- PAP2: enables, ISS PMID:11118137
- AT3G13840: enables, IBA; ISS PMID:11118137
- CIB5: enables, IBA; ISS PMID:11118137; ISS PMID:12679534
- bHLH39: enables, IEA; ISS PMID:11118137; ISS PMID:12679534
- TTG2: enables, IEA; IBA; ISS PMID:10785665; ISS PMID:11118137
- TCP3: enables, IEA; IBA; ISS PMID:10363373; ISS PMID:11118137
- EIL3: enables, TAS PMID:9215635; IEA; IBA; ISS PMID:11118137
- AT4G29100: enables, IEA; ISS PMID:11118137; ISS PMID:12679534
- AGL36: enables, ISS PMID:12837945
- ERF1: enables, TAS PMID:10715325; TAS PMID:9851977; IEA; IBA; 1 more
- MYB27 (myb domain protein 27): enables, IEA; ISS PMID:11118137
- WRKY20: enables, IEA; IBA; ISS PMID:10785665; ISS PMID:11118137
- AT4G01460: enables, IEA; ISS PMID:11118137; ISS PMID:12679534
- IDD12: enables, IBA; ISS PMID:11118137
- IDD2: enables, IBA; ISS PMID:11118137
- MYB41: enables, ISS PMID:11118137
- ATDOF4.2: enables, IEA; IBA; ISS PMID:11118137; ISS PMID:12475498
- HRD: enables, IEA; ISS PMID:11118137
- NAC038: enables, IBA; ISS PMID:11118137
- CRF1: enables, IEA; IBA; ISS PMID:11118137
- MYB88: enables, IDA PMID:20675570; IEA; ISS PMID:11118137
- LEC1: enables, ISS PMID:11118137; ISS PMID:9657152
- HAM4: enables, IBA; ISS PMID:11118137
- SPL1 (squamosa promoter binding protein-like 1): enables, ISS PMID:11118137
- BIM3: enables, IEA; IBA; ISS PMID:11118137; ISS PMID:12679534
- NAC085 (NAC domain containing protein 85): enables, IEA; ISS PMID:11118137
- MYB110: enables, ISS PMID:11118137
- AG: enables, TAS PMID:1973265; IEA; ISS PMID:11118137; ISS PMID:12837945
- MGP: enables, IDA PMID:24821766; IMP PMID:26494755; IBA; ISS PMID:11118137
- AT1G50680: enables, IEA; IBA; ISS PMID:11118137
- GT-1 (Homeodomain-like superfamily protein): enables, IDA PMID:20717979; ISS PMID:11118137
- AT2G41710: enables, IEA; IBA; ISS PMID:11118137
- STZ: enables, IEA; IBA; ISS PMID:11118137; ISS PMID:8662738
- AT3G50650: enables, IBA; ISS PMID:11118137
- GT2: enables, ISS PMID:11118137
- AT4G30410: enables, ISS PMID:12679534
- IAA28: enables, ISS PMID:11118137
- AT5G50010: enables, ISS PMID:12679534
- ILR3: enables, IEA; IBA; ISS PMID:11118137; ISS PMID:12679534
- AT4G28800: enables, IBA; ISS PMID:11118137; ISS PMID:12679534
- MYB28: enables, NAS PMID:17420480; ISS PMID:11118137
- AT2G28810: enables, IEA; IBA; ISS PMID:11118137; ISS PMID:12475498
- bZIP6: enables, IEA; IBA; ISS PMID:11118137; ISS PMID:11906833
- ARF12: enables, ISS PMID:11118137
- CRF10: enables, IEA; IBA; ISS PMID:11118137
- TCP15: enables, IEA; IBA; ISS PMID:11118137
- NAC071 (NAC domain containing protein 71): enables, IDA PMID:25182467; IBA; ISS PMID:11118137
- NAC006: enables, IBA; ISS PMID:11118137
- MYB43: enables, IDA PMID:31871072; ISS PMID:11118137
- AT5G41030: enables, IEA; IBA; ISS PMID:11118137
- AT5G22890: enables, IDA PMID:23935008; IBA; ISS PMID:11118137
- ERF8: enables, TAS PMID:11487705; TAS PMID:9687012; IEA; IBA; 1 more
- PI: enables, IEA; ISS PMID:11118137; ISS PMID:12837945
- SHN1: enables, IDA PMID:21637781; TAS PMID:9687012; IEA; IBA; 1 more
- SMZ (Integrase-type DNA-binding superfamily protein): enables, TAS PMID:7919989; IEA; IBA; ISS PMID:11118137
- ERF104: enables, IEA; IBA; ISS PMID:11118137
- AT2G40350 (Integrase-type DNA-binding superfamily protein): enables, IEA; IBA; ISS PMID:11118137
- AT1G19040: enables, ISS PMID:11118137
- AT2G31370: enables, IEA; IBA; ISS PMID:11118137; ISS PMID:11906833
- AT1G60240: enables, ISS PMID:11118137
- BPEp: enables, IBA; ISS PMID:11118137; ISS PMID:12679534
- JMJ14: enables, ISS PMID:11118137
- IDD7: enables, IBA; ISS PMID:11118137
- BLH8: enables, IBA; ISS PMID:11118137
- AT4G18870: enables, IEA; IBA; ISS PMID:11118137
- NAC061: enables, IBA; ISS PMID:11118137
- WRKY69: enables, IEA; IBA; ISS PMID:10785665; ISS PMID:11118137
- ATH1: enables, IBA; ISS PMID:11118137; ISS PMID:7696878
- AT3G23690: enables, IBA; ISS PMID:11118137; ISS PMID:12679534
- MYR2: enables, IEA; ISS PMID:11118137
- MYB85: enables, IDA PMID:31871072; ISS PMID:11118137
- AT5G57150: enables, IBA; ISS PMID:11118137; ISS PMID:12679534
- AT5G52010 (C2H2-like zinc finger protein): enables, ISS PMID:11118137
- IAA29: enables, ISS PMID:11118137
- CRC: enables, ISS PMID:11118137
- UPB1: enables, IDA PMID:21074051; ISS PMID:11118137; ISS PMID:12679534
- NAC063: enables, ISS PMID:11118137
- AT1G76350: enables, IEA; ISS PMID:11118137
- NF-YB4: enables, ISS PMID:11118137
- MYB13 (myb domain protein 13): enables, ISS PMID:11118137
- AT2G35430: enables, ISS PMID:11118137
- AT3G04450: enables, IEA; ISS PMID:11118137
- MAF5: enables, IEA; ISS PMID:11118137; ISS PMID:12724541; ISS PMID:12837945
- BBX10: enables, ISS PMID:11118137
- AT5G41920: enables, IBA; ISS PMID:11118137
- SPL12 (squamosa promoter-binding protein-like 12): enables, ISS PMID:11118137
- CDC5 (cell division cycle 5): enables, ISS PMID:11118137
- HDG3: enables, ISS PMID:11118137
- MYC3 (Basic helix-loop-helix (bHLH) DNA-binding family protein): enables, IEA; IBA; ISS PMID:11118137; ISS PMID:12679534
- PRS: enables, TAS PMID:11751640; IEA; ISS PMID:11118137
- E2F1: enables, IDA PMID:21771121; ISS PMID:11118137
- MYB48: enables, IEA; ISS PMID:11118137
- AT1G29950: enables, ISS PMID:12679534
- AT2G06020: enables, IEA; ISS PMID:11118137
- AT5G61590: enables, TAS PMID:9687012; IEA; IBA; ISS PMID:11118137
- GATA17: enables, ISS PMID:11118137
- AT4G00940: enables, IEA; IBA; ISS PMID:12475498
- ZF1: enables, IEA; IBA; ISS PMID:11118137
- AT4G38340: enables, IEA; ISS PMID:11118137
- UNE16: enables, IEA; ISS PMID:11118137
- BNQ2: enables, ISS PMID:12679534
- WRKY25: enables, IEA; IBA; ISS PMID:10785665; ISS PMID:11118137
- AT2G33550: enables, ISS PMID:11118137
- AT5G03510: enables, ISS PMID:11118137
- WRKY61: enables, IEA; IBA; ISS PMID:10785665; ISS PMID:11118137
- MYB116: enables, IEA; ISS PMID:11118137
- WIP5: enables, IEA; ISS PMID:11118137
- AT1G55650: enables, ISS PMID:11118137
- NAC075: enables, IEA; ISS PMID:11118137
- AT3G21330: enables, IEA; ISS PMID:11118137; ISS PMID:12679534
- AT-HSFB2B: enables, IEA; IBA; ISS PMID:11118137
- BLH6: enables, IBA; ISS PMID:11118137
- NAC028: enables, IBA; ISS PMID:11118137
- HMGB4: enables, ISS PMID:11118137
- AT3G57800: enables, IBA; ISS PMID:11118137; ISS PMID:12679534
- SCL3: enables, IBA; ISS PMID:10341448; ISS PMID:11118137
- AT1G03040: enables, IEA; ISS PMID:11118137; ISS PMID:12679534
- bHLH104: enables, IEA; IBA; ISS PMID:11118137; ISS PMID:12679534
- NF-YA8: enables, IEA; ISS PMID:11118137
- MYB25: enables, ISS PMID:11118137
- BIM1: enables, IDA PMID:15680330; IEA; IBA; ISS PMID:11118137; 1 more
- CRF6: enables, IEA; IBA; ISS PMID:11118137
- ddf2: enables, IEA; IBA; ISS PMID:11118137
- HB4: enables, IBA; ISS PMID:11118137
- IDD11: enables, IBA; ISS PMID:11118137
- SCR: enables, IMP PMID:26494755; IBA; ISS PMID:11118137; ISS PMID:8756724
- NAC093: enables, ISS PMID:11118137
- AGL20: enables, TAS PMID:10995392; IEA; ISS PMID:11118137; ISS PMID:11123798; 1 more
- ZFHD1: enables, IDA PMID:17233795; IBA
- DAZ1: enables, ISS PMID:11118137
- TOC1 (CCT motif -containing response regulator protein): enables, IDA PMID:22315425; IBA
- NAC073: enables, IEA; ISS PMID:11118137
- NF-YC8 (nuclear factor Y, subunit C8): enables, ISS PMID:11118137
- NAC015: enables, IBA; ISS PMID:11118137
- RAX2: enables, IBA; ISS PMID:11118137
- ORA59: enables, TAS PMID:10715325; TAS PMID:9687012; IEA; IBA; 1 more
- NF-YA7: enables, IEA; ISS PMID:11118137
- RAP2.11 (uncharacterized protein): enables, IDA PMID:22406475; TAS PMID:9192694; IEA; IBA; 1 more
- AT2G34140: enables, IEA; IBA; ISS PMID:11118137; ISS PMID:12475498
- AGL89: enables, ISS PMID:12837945
- AGL71: enables, IEA; ISS PMID:11118137; ISS PMID:12837945
- AGL94: enables, ISS PMID:11118137; ISS PMID:12837945
- AT5G54630: enables, ISS PMID:11118137
- ZAT11: enables, ISS PMID:11118137
- AT3G49930: enables, IEA; IBA; ISS PMID:11118137
- BBX16: enables, ISS PMID:11118137
- ZFP6: enables, IBA; ISS PMID:11118137
- NAC004: enables, IBA; ISS PMID:11118137
- BME3: enables, ISS PMID:11118137
- AGL41 (AGAMOUS-like 41): enables, ISS PMID:11118137; ISS PMID:12837945
- NAC012: enables, IBA; ISS PMID:11118137
- CIB1: enables, IDA PMID:18988809; IBA; ISS PMID:11118137; ISS PMID:12679534
- NAC011: enables, IBA; ISS PMID:11118137
- CPC: enables, ISS PMID:11118137; ISS PMID:9262483
- TGA6: enables, IMP PMID:17369431; IDA PMID:9225852; IEA; IBA; 2 more
- LFY (floral meristem identity control protein LEAFY (LFY)): enables, IDA PMID:10417387; TAS PMID:9596637; IBA
- RPL: enables, IBA; ISS PMID:11118137
- AT3G25790: enables, IDA PMID:29622567; IEA; IBA; ISS PMID:11118137
- LOV1: enables, IBA; ISS PMID:11118137
- AT4G18450: enables, TAS PMID:10715325; TAS PMID:9687012; IEA; IBA; 1 more
- ESE1: enables, TAS PMID:10715325; TAS PMID:9687012; IEA; IBA; 1 more
- AT2G44730: enables, ISS PMID:11118137
- DOF4.3 (Dof-type zinc finger domain-containing protein): enables, IEA; IBA; ISS PMID:11118137; ISS PMID:12475498
- ABF1: enables, TAS PMID:10760247; TAS PMID:11019812; TAS PMID:12045268; IEA; 2 more
- AT1G60300: enables, ISS PMID:11118137
- AT1G12890: enables, IEA; IBA; ISS PMID:11118137
- MEE8: enables, IBA; ISS PMID:12679534
- MYB60: enables, TAS PMID:16005291; ISS PMID:11118137
- AT5G06800: enables, IEA; ISS PMID:11118137
- DREB26: enables, IEA; ISS PMID:11118137
- MEE3: enables, IEA; ISS PMID:11118137
- ZFP7: enables, ISS PMID:11118137
- SHY2: enables, ISS PMID:11118137
- TSO1: enables, IEA; ISS PMID:11118137
- bHLH34: enables, IEA; IBA; ISS PMID:11118137; ISS PMID:12679534
- LRL2: enables, IEA; ISS PMID:11118137; ISS PMID:12679534
- NF-YB12: enables, ISS PMID:11118137
- MYB19: enables, ISS PMID:11118137
- SOL1: enables, IEA; ISS PMID:11118137
- AT3G16160: enables, ISS PMID:11118137
- GATA19 (GATA transcription factor 19): enables, IBA; ISS PMID:11118137
- WRKY57: enables, IDA PMID:22930734; IEA; IBA; ISS PMID:10785665; 1 more
- DRNL: enables, IEA; IBA; ISS PMID:11118137
- ERF6: enables, IDA PMID:23300166; TAS PMID:9687012; IEA; IBA; 1 more
- AT1G77570: enables, IEA; ISS PMID:11118137
- AT1G02030: enables, ISS PMID:11118137
- HAT22: enables, IBA; ISS PMID:11118137
- AT2G40620: enables, IEA; IBA; ISS PMID:11118137; ISS PMID:11906833
- HDG4 (homeodomain GLABROUS 4): enables, ISS PMID:11118137
- SPL13A: enables, ISS PMID:11118137
- TRB3: enables, ISS PMID:11118137
- MYB84: enables, IBA; ISS PMID:11118137
- AGL81: enables, ISS PMID:12837945
- MYB106: enables, ISS PMID:11118137
- MYB52: enables, ISS PMID:11118137; ISS PMID:9839469
- BZIP34: enables, IEA; ISS PMID:11118137; ISS PMID:11906833
- HDG9: enables, ISS PMID:11118137
- ETC2: enables, ISS PMID:11118137
- MYB66: enables, ISS PMID:11118137
- HB40: enables, IEA; ISS PMID:11118137
- bZIP75: enables, IEA; ISS PMID:11906833
- ZFP5: enables, IBA; ISS PMID:11118137
- AT4G32800: enables, IEA; ISS PMID:11118137
- AT3G29340: enables, IEA; IBA; ISS PMID:11118137
- AGL91 (AGAMOUS-like 91): enables, ISS PMID:11118137; ISS PMID:12837945
- RL1: enables, IEA; ISS PMID:11118137
- WOX12: enables, IEA; IBA; ISS PMID:11118137
- SCL8: enables, IBA; ISS PMID:11118137
- DREB2C: enables, IDA PMID:20395451; IEA; IBA; ISS PMID:11118137
- ERF110: enables, IEA; IBA; ISS PMID:11118137
- ERF73: enables, TAS PMID:9687012; IEA; IBA; ISS PMID:11118137
- NAC007: enables, ISS; IBA; ISS PMID:11118137
- WRKY68 (WRKY family transcription factor): enables, IEA; IBA; ISS PMID:10785665; ISS PMID:11118137
- NF-YB7: enables, ISS PMID:11118137
- IAA13: enables, ISS PMID:11118137
- SEP2: enables, IEA; ISS PMID:11118137; ISS PMID:12837945; ISS PMID:1672119
- DPA: enables, ISS PMID:11118137
- AT3G24120: enables, IEA; ISS PMID:11118137
- MYB2: enables, IEA; ISS PMID:11118137
- AT5G15480: enables, ISS PMID:11118137
- GTL1: enables, ISS PMID:11118137
- bHLH115: enables, IDA PMID:28369511; IEA; IBA; ISS PMID:11118137; 1 more
- RL3: enables, IEA; ISS PMID:11118137
- MNP: enables, IDA PMID:26390296; IBA; ISS PMID:11118137
- TLP8 (tubby like protein 8): enables, ISS PMID:11118137
- AT3G25990: enables, ISS PMID:11118137
- CRF11: enables, IEA; IBA; ISS PMID:11118137
- WOX14: enables, IEA; IBA; ISS PMID:11118137
- GATA11: enables, ISS PMID:11118137
- ARF13: enables, ISS PMID:11118137
- MYB87 (myb domain protein 87): enables, IBA; ISS PMID:11118137
- MYB98: enables, IDA PMID:17693534; IDA PMID:18410484; ISS PMID:11118137
- AT5G02460: enables, IEA; IBA; ISS PMID:11118137; ISS PMID:12475498
- AT3G04850: enables, IEA; ISS PMID:11118137
- LAF1: enables, ISS PMID:11118137
- HSFB2A: enables, IEA; IBA; ISS PMID:11118137
- MAF1 (K-box region and MADS-box transcription factor family protein): enables, IEA; ISS PMID:11115127; ISS PMID:11118137; ISS PMID:11351076
- GL3: enables, ISS PMID:12679534
- AT5G43175: enables, IEA; ISS PMID:12679534
- MYB32: enables, ISS PMID:11118137
- MYB0: enables, TAS PMID:9625690; ISS PMID:11118137
- WRKY23: enables, IEA; IBA; ISS PMID:10785665; ISS PMID:11118137
- RGL1: enables, TAS PMID:11826301; IBA; ISS PMID:11118137; ISS PMID:11826301
- MYB49: enables, IDA PMID:30782964; ISS PMID:11118137
- MYB114: enables, ISS PMID:11118137
- AT5G62260: enables, IDA PMID:39136690; IBA
- AGL42: enables, IEA; ISS PMID:11118137; ISS PMID:12837945
- PUCHI: enables, IEA; IBA; ISS PMID:11118137
- WRKY15: enables, IEA; IBA; ISS PMID:10785665; ISS PMID:11118137
- PHL1: enables, IEA; ISS PMID:11118137
- WRKY11: enables, IEA; IBA; ISS PMID:10785665; ISS PMID:11118137
- GATA7: enables, ISS PMID:11118137
- BOA: enables, IDA PMID:21447790; IEA; IBA; ISS PMID:11118137
- AT2G20110 (Tesmin/TSO1-like CXC domain-containing protein): enables, ISS PMID:11118137
- CBF1: enables, IEA; IBA; ISS PMID:11118137
- XND1: enables, IBA; ISS PMID:11118137
- ANAC026: enables, ISS; IBA; ISS PMID:11118137
- PIF7: enables, IDA PMID:18252845; IBA; ISS PMID:11118137; ISS PMID:12679534
- HB53 (homeobox 53): enables, IEA; ISS PMID:11118137; ISS PMID:15567172
- WRKY17: enables, IEA; IBA; ISS PMID:10785665; ISS PMID:11118137
- bZIP4 (basic leucine-zipper 4): enables, IEA; IBA; ISS PMID:11118137; ISS PMID:11906833
- AT4G00270: enables, IDA PMID:12535344
- AGL62: enables, ISS PMID:11118137; ISS PMID:12837945; ISS PMID:18334668
- AGL19: enables, IEA; ISS PMID:11118137; ISS PMID:12837945
- AT2G18490: enables, ISS PMID:11118137
- ABI4: enables, TAS PMID:11019812; IEA; IBA; ISS PMID:11118137
- AGL38: enables, ISS PMID:11118137; ISS PMID:12837945
- AT5G56200: enables, IEA; IBA; ISS PMID:11118137
- NAC046: enables, IBA; ISS PMID:11118137
- DREB2A: enables, IDA PMID:9707537; IEA; IBA; ISS PMID:11118137
- AT5G25790: enables, ISS PMID:11118137
- AGL87: enables, ISS PMID:11118137; ISS PMID:12837945
- AT1G21200: enables, ISS PMID:11118137
- GATA15: enables, ISS PMID:11118137
- SHP2: enables, IEA; ISS PMID:11118137; ISS PMID:12837945
- AT4G28790 (basic helix-loop-helix (bHLH) DNA-binding superfamily protein): enables, IBA; ISS PMID:11118137; ISS PMID:12679534
- WOX11: enables, IEA; IBA; ISS PMID:11118137
- AT5G18450: enables, IEA; IBA; ISS PMID:11118137
- NF-YB5: enables, ISS PMID:11118137
- IAA6: enables, ISS PMID:11118137
- TCP8: enables, IEA; IBA; ISS PMID:11118137
- MYB37: enables, IBA; ISS PMID:11118137
- AT5G01380: enables, ISS PMID:11118137
- IDD14: enables, IDA PMID:24039602; IBA; ISS PMID:11118137
- GLK2: enables, IEA; IBA; ISS PMID:11118137
- WRKY49: enables, IEA; IBA; ISS PMID:10785665; ISS PMID:11118137
- AT1G61660: enables, IEA; ISS PMID:12679534
- MYB70: enables, ISS PMID:11118137
- NAC032: enables, IBA; ISS PMID:11118137
- AT5G05120: enables, IEA; ISS PMID:11118137
- NF-YB8: enables, ISS PMID:11118137
- COL9: enables, ISS PMID:11118137
- ERF7: enables, TAS PMID:11487705; TAS PMID:9687012; IEA; IBA; 1 more
- IAA30 (indole-3-acetic acid inducible 30): enables, ISS PMID:11118137
- 3xHMG-box1 (HMG (high mobility group) box protein): enables, ISS PMID:11118137
- MYB23: enables, ISS PMID:11118137
- AT5G59450: enables, IBA; ISS PMID:11118137
- MYB58: enables, IDA PMID:19122102; IEA; ISS PMID:11118137
- AT4G00870: enables, IEA; IBA; ISS PMID:11118137; ISS PMID:12679534
- AT2G20350: enables, IEA; IBA; ISS PMID:11118137
- AT4G31060: enables, IEA; ISS PMID:11118137
- IAA7: enables, ISS PMID:11118137
- NF-YC4: enables, ISS PMID:11118137
- SCL21: enables, IBA; ISS PMID:11118137
- ERF4: enables, TAS PMID:10715325; IEA; IBA; ISS PMID:11118137
- WRKY36 (WRKY DNA-binding protein 36): enables, IEA; IBA; ISS PMID:10785665; ISS PMID:11118137
- NAC027: enables, ISS PMID:11118137
- AGL66: enables, ISS PMID:11118137; ISS PMID:12837945
- AT5G44260 (Zinc finger C-x8-C-x5-C-x3-H type family protein): enables, ISS PMID:11118137
- NAC088: enables, IBA; ISS PMID:11118137
- GPRI1: enables, IMP PMID:19376934; IEA; IBA; ISS PMID:11118137
- AT1G01260: enables, IEA; IBA; ISS PMID:11118137; ISS PMID:12679534
- BZIP61: enables, IEA; ISS PMID:11118137; ISS PMID:11906833
- HSF3: enables, IMP PMID:9645433; IEA; IBA; ISS PMID:11118137
- HDG11: enables, IDA PMID:18451323; ISS PMID:11118137
- RAP2.1: enables, IEA; ISS PMID:11118137
- DEAR2: enables, IEA; ISS PMID:11118137
- REV: enables, IEA; ISS PMID:10559440; ISS PMID:11118137
- AT2G31220: enables, ISS PMID:11118137; ISS PMID:12679534
- MP: enables, TAS PMID:9482737; ISS PMID:11118137; ISS PMID:9482737
- bZIP42: enables, IEA; ISS PMID:11118137; ISS PMID:11906833
- SHL1 (PHD finger family protein / bromo-adjacent homology (BAH) domain-containing protein): enables, ISS PMID:11129039
- WRKY45: enables, IEA; IBA; ISS PMID:10785665; ISS PMID:11118137
- MYB36: enables, IPI with ESB1 PMID:26124109; IPI with CASP1 PMID:26124109; IPI with PER64 PMID:26124109; IBA; 1 more
- SPL14: enables, ISS PMID:11118137
- GATA14: enables, ISS PMID:11118137
- MYB107: enables, IDA PMID:32246506; ISS PMID:11118137
- AGL85 (AGAMOUS-like 85): enables, ISS PMID:11118137; ISS PMID:12837945
- PRHA: enables, ISS PMID:11118137
- ZFP3: enables, ISS PMID:11118137
- TCP10: enables, IEA; IBA; ISS PMID:11118137
- DAZ3: enables, ISS PMID:11118137
- PFS2: enables, IEA; ISS PMID:11118137; ISS PMID:15205481
- AT1G72350: enables, ISS PMID:11118137; ISS PMID:12837945
- WRKY33: enables, IDA PMID:17059405; IEA; IBA; ISS PMID:10785665; 1 more
- NTL8: enables, IBA; ISS PMID:11118137
- AT3G46600 (GRAS family transcription factor): enables, IBA; ISS PMID:11118137
- PIL5: enables, TAS PMID:16359394; IDA PMID:21467583; IEA; IBA; 2 more
- ERF53: enables, IEA; ISS PMID:11118137
- NAC080: enables, IBA; ISS PMID:11118137
- TFIIIA: enables, IDA PMID:12711688; IBA
- WRKY51: enables, IEA; IBA; ISS PMID:10785665; ISS PMID:11118137
- AT5G47660: enables, ISS PMID:11118137
- IAA32: enables, ISS PMID:11118137
- WRKY55 (WRKY DNA-binding protein 55): enables, IEA; IBA; ISS PMID:10785665; ISS PMID:11118137
- FUS3: enables, IEA; IBA; ISS PMID:11118137
- SHP1: enables, IEA; ISS PMID:11118137; ISS PMID:12837945
- AT4G25410: enables, IEA; ISS PMID:11118137; ISS PMID:12679534
- ADAP: enables, TAS PMID:10948255; IEA; IBA; ISS PMID:11118137
- RR2: enables, IDA PMID:11135105; IEA; IBA; ISS PMID:11118137
- AT3G04410: enables, ISS PMID:11118137
- AT1G68670: enables, IDA PMID:29622567; IEA; IBA; ISS PMID:11118137
- NAC024: enables, ISS PMID:11118137
- MYB112: enables, IEA; ISS PMID:11118137
- AT3G53600: enables, ISS PMID:11118137
- RAP2.12: enables, TAS PMID:9192694; IEA; IBA; ISS PMID:11118137
- CBP60G: enables, IDA PMID:20921422; IMP PMID:22466450; IDA PMID:23153277; IBA
- ERF11: enables, TAS PMID:11487705; TAS PMID:9687012; IEA; IBA; 1 more
- AT2G40260: enables, IEA; ISS PMID:11118137
- bZIP2: enables, IEA; IBA; ISS PMID:11118137; ISS PMID:11906833
- DEAR3: enables, IEA; ISS PMID:11118137
- AT2G42660: enables, IEA; ISS PMID:11118137
- IBH1: enables, ISS PMID:12679534
- NAC076: enables, ISS; IBA; ISS PMID:11118137
- SZF1: enables, ISS PMID:11118137
- AT5G65100: enables, IEA; IBA; ISS PMID:11118137
- AT1G76510: enables, ISS PMID:11118137
- ZF3: enables, IEA; IBA; ISS PMID:11118137
- WRKY34: enables, IEA; IBA; ISS PMID:10785665; ISS PMID:11118137
- NAP: enables, IBA; ISS PMID:11118137
- AT1G12540: enables, IEA; ISS PMID:11118137; ISS PMID:12679534
- AT2G29660: enables, ISS PMID:11118137
- bZIP3: enables, IEA; ISS PMID:11118137; ISS PMID:11906833
- SEP1: enables, IDA PMID:8597661; IEA; ISS PMID:11118137; ISS PMID:12837945; 1 more
- SPL7: enables, ISS PMID:11118137
- AGL21: enables, IEA; ISS PMID:11118137; ISS PMID:12837945
- MYB80: enables, IDA PMID:30018171; IBA; ISS PMID:11118137
- AT3G24860: enables, ISS PMID:11118137
- GATA20: enables, IBA; ISS PMID:11118137
- HSFA7A: enables, IEA; IBA; ISS PMID:11118137
- ARF11: enables, ISS PMID:11118137
- NAC6: enables, IDA PMID:16359384; IMP PMID:23340744; IBA; ISS PMID:11118137
- BBX28 (B-box type zinc finger family protein): enables, ISS PMID:11118137
- AT5G49420 (MADS-box transcription factor family protein): enables, ISS PMID:12837945
- AP3: enables, IEA; ISS PMID:11118137; ISS PMID:12837945
- AT4G22770: enables, IDA PMID:39136690; IBA
- WIP4: enables, IEA; ISS PMID:11118137
- NAC065: enables, ISS PMID:11118137
- AT1G27660: enables, IEA; ISS PMID:12679534
- BBX29: enables, ISS PMID:11118137
- AT2G17150: enables, IEA; ISS PMID:11118137
- HSFC1: enables, IEA; IBA; ISS PMID:11118137
- HSFA6A: enables, IEA; IBA; ISS PMID:11118137
- ERF3: enables, TAS PMID:10715325; IEA; IBA; ISS PMID:11118137
- AT3G19360: enables, ISS PMID:11118137
- MYB33: enables, TAS PMID:11743113; IBA; ISS PMID:11118137
- BBX26: enables, ISS PMID:11118137
- OBP4 (OBF binding protein 4): enables, IEA; IBA; ISS PMID:11118137; ISS PMID:12475498
- AT5G67000: enables, IEA; IBA; ISS PMID:11118137
- AT5G51790: enables, IEA; ISS PMID:11118137; ISS PMID:12679534
- AT5G01200 (Duplicated homeodomain-like superfamily protein): enables, ISS PMID:11118137
- MYB77: enables, ISS PMID:11118137
- AT5G06770: enables, ISS PMID:11118137
- DREB19: enables, IEA; IBA; ISS PMID:11118137
- HB-3: enables, IEA; ISS PMID:11118137
- KAN2: enables, IBA; ISS PMID:11118137
- AGL82: enables, ISS PMID:11118137; ISS PMID:12837945
- AT5G54340: enables, IEA; ISS PMID:11118137
- COL5: enables, ISS PMID:11118137
- RVE2: enables, ISS PMID:11118137
- WOX1: enables, IEA; ISS PMID:11118137
- AT5G42640: enables, ISS PMID:11118137
- TGA4: enables, NAS PMID:10659709; IEA; IBA; ISS PMID:11118137; 1 more
- BS1: enables, ISS PMID:12679534
- AT2G01060: enables, IEA; ISS PMID:11118137
- DYT1 (basic helix-loop-helix (bHLH) DNA-binding superfamily protein): enables, IDA PMID:25284309; IBA; ISS PMID:11118137; ISS PMID:12679534
- ARF17: enables, ISS PMID:11118137
- AT3G54390: enables, ISS PMID:11118137
- CPUORF7: enables, IEA; ISS PMID:11118137; ISS PMID:12679534
- ERF2: enables, IDA PMID:10715325; TAS PMID:10715325; IEA; IBA; 1 more
- NAC036: enables, IBA; ISS PMID:11118137
- CDF3: enables, IEA; IBA; ISS PMID:11118137; ISS PMID:12475498
- DDF1: enables, IEA; IBA; ISS PMID:11118137
- IAA10: enables, ISS PMID:11118137
- ATHB13: enables, IEA; ISS PMID:11118137; ISS PMID:11292072
- ESR1 (Integrase-type DNA-binding superfamily protein): enables, IEA; IBA; ISS PMID:11118137; ISS PMID:11752375
- AT4G04580: enables, IEA; ISS PMID:11118137
- AT3G24490: enables, ISS PMID:11118137
- GATA13: enables, ISS PMID:11118137

Identifier: GO:0003700
Synonyms: DNA binding transcription factor activity; gene-specific transcription factor activity; sequence-specific DNA binding transcription factor activity
Parent terms: is a transcription regulator activity
Child terms with annotated genes: DNA-binding transcription factor activity, RNA polymerase II-specific (311); DNA-binding transcription activator activity (92); DNA-binding transcription repressor activity (30); sigma factor activity (7)
